# regulation of intrinsic apoptotic signaling pathway (GO:2001242)

Organism: Mus musculus
Source: miEAA, GO Annotations indirect mature

microRNAs (9):
mmu-miR-24-3p, mmu-miR-17-5p, mmu-miR-546, mmu-miR-3089-5p, mmu-miR-1199-5p, mmu-miR-203-3p, mmu-miR-3106-5p, mmu-miR-1195, mmu-miR-384-3p
